# PTK-787

Organism: Homo sapiens
Source: DSigDB
Evidence: kinase inhibitor profiling, Kinome Scan panel

Targets (8):
- CSF1R (colony stimulating factor 1 receptor): Kd 45.0 nM
- DDR1 (discoidin domain receptor tyrosine kinase 1): Kd 270.0 nM
- FLT1 (fms related receptor tyrosine kinase 1): Kd 9.6 nM
- FLT4 (fms related receptor tyrosine kinase 4): Kd 330.0 nM
- KDR (kinase insert domain receptor): Kd 62.0 nM
- KIT (KIT proto-oncogene, receptor tyrosine kinase): Kd 110.0 nM; Kd 17.0 nM; Kd 5.1 nM; Kd 210.0 nM
- PDGFRA (platelet derived growth factor receptor alpha): Kd 96.0 nM
- PDGFRB (platelet derived growth factor receptor beta): Kd 25.0 nM
